# frontometaphyseal dysplasia

Organism: Homo sapiens
Source: Rat Genome Database disease ontology annotations
Evidence codes: EXP inferred from experiment; IAGP association of genotype and phenotype

An otopalatodigital syndrome spectrum disorder characterized by abnormal ossification and skeletal patterning of the axial and appendicular skeleton, facial dysmorphism, urogenital anomalies, and hearing loss.

Genes annotated directly (2):
- FLNA (filamin A): EXP from CTD PMID:12612583; IAGP from ClinVar PMID:10982489; IAGP from ClinVar PMID:12612583; 29 more
- MAP3K7 (mitogen-activated protein kinase kinase kinase 7): EXP from CTD; IAGP PMID:27426733

Identifier: DOID:0111785
Synonyms: FMD
Parent terms: is a otopalatodigital syndrome spectrum disorder
Child terms with annotated genes: frontometaphyseal dysplasia 1 (1); frontometaphyseal dysplasia 2 (1)
